Organism: Homo sapiens
Source: miEAA, miRTarBase mature

microRNAs (60):
hsa-let-7b-5p, hsa-miR-101-3p, hsa-miR-101-5p, hsa-miR-126-5p, hsa-miR-128-3p, hsa-miR-142-3p, hsa-miR-15a-5p, hsa-miR-15b-5p, hsa-miR-16-5p, hsa-miR-181a-5p, hsa-miR-181b-5p, hsa-miR-181c-5p, hsa-miR-181d-5p, hsa-miR-18a-5p, hsa-miR-195-5p, hsa-miR-204-5p, hsa-miR-205-5p, hsa-miR-211-5p, hsa-miR-27a-3p, hsa-miR-27b-3p, hsa-miR-302f, hsa-miR-30a-5p, hsa-miR-30b-5p, hsa-miR-30c-5p, hsa-miR-30d-5p,
hsa-miR-30e-5p, hsa-miR-3156-5p, hsa-miR-335-5p, hsa-miR-3606-3p, hsa-miR-374b-5p, hsa-miR-3938, hsa-miR-421, hsa-miR-425-5p, hsa-miR-4424, hsa-miR-4643, hsa-miR-4659a-5p, hsa-miR-4659b-5p, hsa-miR-466, hsa-miR-4755-5p, hsa-miR-4776-3p, hsa-miR-4789-3p, hsa-miR-4795-3p, hsa-miR-5006-3p, hsa-miR-513a-3p, hsa-miR-513c-3p, hsa-miR-515-5p, hsa-miR-519d-5p, hsa-miR-519e-5p, hsa-miR-532-3p, hsa-miR-548c-3p,
hsa-miR-5590-5p, hsa-miR-5695, hsa-miR-587, hsa-miR-623, hsa-miR-627-3p, hsa-miR-642a-3p, hsa-miR-642b-3p, hsa-miR-6832-3p, hsa-miR-7161-3p, hsa-miR-936

microRNA set: AFF4
